# Tongue Neoplasms

Organism: Homo sapiens
Source: Enrichr library GeDiPNet 2023
Set type: genes associated with a disease
Resource: http://gedipnet.bicnirrh.res.in/

Genes (20):
- PRKCD (protein kinase C delta)
- CRYAB (crystallin alpha B)
- KRT14 (keratin 14)
- TYMS (thymidylate synthetase)
- FAS (Fas cell surface death receptor)
- HSPB1 (heat shock protein family B (small) member 1)
- RASGRP1 (RAS guanyl releasing protein 1)
- SUFU (SUFU negative regulator of hedgehog signaling)
- KAT6B (lysine acetyltransferase 6B)
- MIR222 (microRNA 222)
- PDGFB (platelet derived growth factor subunit B)
- HRAS (HRas proto-oncogene, GTPase)
- TERC (telomerase RNA component)
- CASP10 (caspase 10)
- FASLG (Fas ligand)
- NF2 (NF2, moesin-ezrin-radixin like (MERLIN) tumor suppressor)
- PTGS2 (prostaglandin-endoperoxide synthase 2)
- SOD2 (superoxide dismutase 2)
- SMARCB1 (SWI/SNF related BAF chromatin remodeling complex subunit B1)
- AQP3 (aquaporin 3 (Gill blood group))
